# SWI/SNF complex

Organism: Homo sapiens
Source: Harmonizome dataset CM4AI U2OS Cell Map Protein Localization Assemblies
Set type: biological term
Association: protein-biological term associations from integrated AP-MS interactions and IF imaging
Measurement: association by data aggregation

A SWI/SNF-type complex that contains nine or more proteins, including both conserved (core) and nonconserved components; the Swi2/Snf2 ATPase is one of the core components. (Gene Ontology, GO_0016514)

Genes (26):
DPF1 SMARCA2 ARID2 BICRA NUP50 ARID1B BCL7C BRD7 SMARCD2 BCL7B SMARCB1 ACTL6A CDCA7 SMARCD3 SMARCD1 DPF2 BICRAL SMARCE1 BRD9 SMARCC1 SMARCA4 BCL7A ARID1A PBRM1 SS18L1
SMARCC2
